# single-organism behavior

Organism: Homo sapiens
Source: Harmonizome dataset GO Biological Process Annotations 2015
Set type: biological process

The specific behavior of a single organism in response to external or internal stimuli. (Gene Ontology, GO_0044708)

Genes (358):
SCN9A, GRIK2, MAPT, CALB1, AVP, GIT2, ATXN3L, TMOD2, CRTC1, PAIP2, ADRB1, ATXN1, TBCE, OXTR, HOMER1, APP, EGFR, KIT, PPT1, SLITRK1, CHAT, MECP2, KCNAB1, NPY2R, CCK,
ATG7, PLCB1, RNF180, PTN, AVPR1A, CHRNA3, TPGS1, MYH14, NLGN4Y, PDE4D, ADRA1B, BRS3, GRM7, SLC24A2, SLITRK5, SPTBN4, RIC8A, AAAS, CHD7, OSM, HOMER2, BTG2, PSEN1, TRH, CRHBP,
PTPRZ1, UBR3, PARK7, WFS1, SEZ6, CAMK4, VWA1, ADCY1, LSAMP, GABRG2, ABHD12, CHRNB1, AMFR, THRA, CHST10, ID2, BBS2, ITGB1, STRA6, GRIK1, APBB1, GFI1, IGF2, NPY, LGI4,
HMGCR, TMOD1, SLC17A7, HTT, SORCS3, GIGYF2, HOXD9, ADCY8, LRRK2, ZNF385A, TGM4, GHRL, HTR2A, TACR2, NMUR2, SPTBN2, NR2E1, BCHE, MTA1, NPS, NEUROD2, ADAM22, FOXB1, NF1, TANC1,
ARRB2, DLG4, SLC1A2, UNC79, CHRNB2, ABCA7, DDO, ITPR3, NRXN3, GALR2, HTR1A, CPEB3, EPHB2, FEN1, NPHP4, MUSK, CHRNA4, QRFP, ARC, ZIC1, TAC1, GRIA1, SHANK1, GHSR, KLHL1,
KRAS, SRPX2, BRAF, NRXN1, SCN8A, CHRNB4, MAPK8IP2, BTBD9, RASGRF1, CRHR1, DRD4, GRIN1, CNR1, CASR, SLC6A4, PRNP, GPRASP3, ETV1, PRKCZ, PAFAH1B1, AMPH, EPHA4, RCAN2, GRM5, EFNB3,
VIP, AGTR2, NLGN2, EPS8, TACR1, CEND1, GNG7, NPAS2, HOXB8, GRIN2B, HTR2C, JPH3, CXCL12, NR4A2, JPH4, MEF2C, GMFB, ADAM2, IFT20, HRAS, ATP1A3, SLC12A5, PTEN, FBXL20, GBX1,
HOXD10, BDNF, DRD1, DBI, EGR2, RPS6KB1, FZD9, RUNX1, ARCN1, SEZ6L, CACNA1C, SCN1A, P2RX3, HRH3, FYN, TAS2R5, DRD3, POMK, COMT, DBH, CARTPT, GJB4, NRAS, VDAC1, AGRP,
ZFHX2, OPRD1, PAK5, NTF4, TAS2R1, NAGLU, CUX2, CACNA1A, PLK2, FOS, CACNB4, GM2A, NQO2, NPC1, BBS4, THBS1, SHANK3, GIP, PJA2, GLRB, SLC11A2, PENK, EIF4EBP2, P2RX2, CNP,
FGF14, DMRT3, DYNLRB1, DRD2, PRKAR2B, HIPK2, ASIP, DMBX1, HIF1A, LRRN4, PDE8B, CTNND2, MET, NGF, SHC3, TRPV1, PSEN2, NTRK1, LRRTM1, MDK, CRH, SLITRK6, NLGN4X, SYNGAP1, GDNF,
OTOG, OPRM1, PREX2, GPI, TNR, HOXA1, S100B, MAFG, HPRT1, ITGA8, ATP8A1, ALS2, FOSL1, STRBP, NR4A3, OXR1, NTAN1, DRD5, SCT, SERPINE2, CDK5, NPHP1, SNCA, DCDC2, GRIN2A,
NETO1, DAB1, PPP1R1B, CIART, IL1RN, ITGA3, UCHL1, VLDLR, APRT, FXN, HTRA2, CHRNA5, FGF12, SERPINF1, HTR6, GABRA5, RIN1, NTSR1, BCL2, PRKAR1B, PRKCG, OXT, CNTNAP2, KCNJ10, CNTN2,
CREB1, TRMT1L, FOXA2, SRF, PRKN, EGR1, DEAF1, SNCG, CLN8, FOXP2, FGF13, PPARA, CHL1, NTRK2, ABL2, TH, PTGS2, NLGN3, PRKCE, PDE1B, ITGA5, PBX3, KLK8, RGS14, CSTB,
SHANK2, ATP1A2, USP2, USP46, LHX8, TSPO, SLC1A3, LEP, KCNIP3, GLP1R, PLA2G6, GRIN2D, JUN, MBD5, ATAD1, ADCYAP1, RELN, GALR3, CLN3, UCN, SLC6A1, HRH2, PPP3CB, THBS4, SGK1,
AFF2, GRM4, ABAT, GLRA1, NRXN2, HRH1, OBP2B, CTNS

Link: http://amigo.geneontology.org/amigo/term/GO:0044708
